Disease: isolated sulfite oxidase deficiency
Species: Caenorhabditis elegans
Database: Alliance of Genome Resources disease annotations
Description: An inherited metabolic disorder characterized by increased sulfite in the urine with markedly decreased inorganic sulfate excretion and resulting in variable phenotypes ranging from severe early onset disease to late-onset, milder disease that has material basis in homozygous or compound heterozygous mutation in SUOX on 12q13.2.
Identifier: DOID:0111270
Synonyms: sulfite oxidase deficiency; sulfocysteinuria; SUOX-RELATED DISORDER
Parent terms: is a autosomal recessive disease; is a amino acid metabolic disorder
Evidence codes: IEA electronic annotation

Associated genes (1):
- suox-1 (Cytochrome b5 heme-binding domain-containing protein;sulfite oxidase): implicated via orthology, IEA based on SUOX (Hsa), shop (Dme)
